URM1 activating enzyme activity
Rattus norvegicus, Gene Ontology annotations

Catalysis of the activation of the small ubiquitin-related modifier URM1, through the formation of an ATP-dependent high-energy thiolester bond.

Identifier: GO:0042292
Parent terms: is a ubiquitin-like modifier activating enzyme activity
Aspect: molecular function
Evidence codes: ISO sequence orthology

Genes annotated directly (1):
- Mocs3 (molybdenum cofactor synthesis 3): enables, ISO
